Gene list: Huntington disease ORPHA:399
Species: Homo sapiens
Database: Enrichr library Orphanet Augmented 2021
Set type: genes associated with a disease
Resource: http://www.orphadata.org/

Genes (102):
- AFF2 (ALF transcription elongation factor 2)
- AGO1 (argonaute RISC component 1)
- AGTPBP1 (ATP/GTP binding carboxypeptidase 1)
- AKNA (AT-hook transcription factor)
- APAF1 (apoptotic peptidase activating factor 1)
- ARID1A (AT-rich interaction domain 1A)
- ARID3B (AT-rich interaction domain 3B)
- ATM (ATM serine/threonine kinase)
- ATP11A (ATPase phospholipid transporting 11A)
- BLTP1 (bridge-like lipid transfer protein family member 1)
- BOD1L1 (biorientation of chromosomes in cell division 1 like 1)
- BRWD3 (bromodomain and WD repeat domain containing 3)
- CABIN1 (calcineurin binding protein 1)
- CBL (Cbl proto-oncogene)
- CCND2 (cyclin D2)
- CELF2 (CUGBP Elav-like family member 2)
- CLASP1 (cytoplasmic linker associated protein 1)
- CLCN6 (Cl-/H+ antiporter 6)
- CREBBP (CREB binding lysine acetyltransferase)
- DDX17 (DEAD-box helicase 17)
- DENND4B (DENN domain containing 4B)
- DENND5A (DENN domain containing 5A)
- DLG4 (discs large MAGUK scaffold protein 4)
- DNHD1 (dynein heavy chain domain 1)
- DNM1P47 (dynamin 1 pseudogene 47)
- DOCK11 (dedicator of cytokinesis 11)
- ELMO1 (engulfment and cell motility 1)
- EP300 (EP300 lysine acetyltransferase)
- EPG5 (ectopic P-granules 5 autophagy tethering factor)
- FAM193A (family with sequence similarity 193 member A)
- FMNL3 (formin like 3)
- FNBP1 (formin binding protein 1)
- FYN (FYN proto-oncogene, Src family tyrosine kinase)
- GAB2 (GRB2 associated binding protein 2)
- GAS7 (growth arrest specific 7)
- GPATCH2L (G-patch domain containing 2 like)
- GRK3 (G protein-coupled receptor kinase 3)
- GTPBP1 (GTP binding protein 1)
- HECTD4 (HECT domain E3 ubiquitin protein ligase 4)
- HERC1 (HECT and RLD domain containing E3 ubiquitin protein ligase family member 1)
- HTT (huntingtin)
- IFFO1 (intermediate filament family orphan 1)
- INPP4A (inositol polyphosphate-4-phosphatase type I A)
- IQSEC1 (IQ motif and Sec7 domain ArfGEF 1)
- JARID2 (jumonji and AT-rich interaction domain containing 2)
- KANSL1 (KAT8 regulatory NSL complex subunit 1)
- KDM2B (lysine demethylase 2B)
- KDM3B (lysine demethylase 3B)
- KIF21B (kinesin family member 21B)
- KMT2D (lysine methyltransferase 2D)
- KSR1 (kinase suppressor of ras 1)
- MACF1 (microtubule actin crosslinking factor 1)
- MADD (MAP kinase activating death domain)
- MAPK8IP3 (mitogen-activated protein kinase 8 interacting protein 3)
- MDN1 (midasin AAA ATPase 1)
- MED12 (mediator complex subunit 12)
- MICAL1 (microtubule associated monooxygenase, calponin and LIM domain containing 1)
- MRTFA (myocardin related transcription factor A)
- MYCBP2 (MYC binding protein 2)
- MYO9B (myosin IXB)
- NISCH (nischarin)
- NLGN3 (neuroligin 3)
- NLRP1 (NLR family pyrin domain containing 1)
- PCNX1 (pecanex 1)
- PDE1B (phosphodiesterase 1B)
- PI4KA (phosphatidylinositol 4-kinase alpha)
- PIKFYVE (phosphoinositide kinase, FYVE-type zinc finger containing)
- PLEKHO1 (pleckstrin homology domain containing O1)
- PLXNC1 (plexin C1)
- PPP1R16B (protein phosphatase 1 regulatory subunit 16B)
- PRDM2 (PR/SET domain 2)
- PREX1 (phosphatidylinositol-3,4,5-trisphosphate dependent Rac exchange factor 1)
- PRKCB (protein kinase C beta)
- RAPGEF1 (Rap guanine nucleotide exchange factor 1)
- RAPGEF2 (Rap guanine nucleotide exchange factor 2)
- RASSF2 (Ras association domain family member 2)
- RBM33 (RNA binding motif protein 33)
- RNF213 (ring finger protein 213)
- RNF38 (ring finger protein 38)
- SETD2 (SET domain containing 2, histone lysine methyltransferase)
- SIK3 (SIK family kinase 3)
- SLC12A6 (solute carrier family 12 member 6)
- SLC2A3 (solute carrier family 2 member 3)
- SLX4 (SLX4 structure-specific endonuclease subunit)
- SMG1 (SMG1 nonsense mediated mRNA decay associated PI3K related kinase)
- SPEN (spen family transcriptional repressor)
- ST3GAL2 (ST3 beta-galactoside alpha-2,3-sialyltransferase 2)
- STARD9 (StAR related lipid transfer domain containing 9)
- STAT5B (signal transducer and activator of transcription 5B)
- SYNGAP1 (synaptic Ras GTPase activating protein 1)
- SZT2 (SZT2 subunit of KICSTOR complex)
- TRAPPC10 (trafficking protein particle complex subunit 10)
- TRRAP (transformation/transcription domain associated protein)
- UBR4 (ubiquitin protein ligase E3 component n-recognin 4)
- WNK1 (WNK lysine deficient protein kinase 1)
- XYLT1 (xylosyltransferase 1)
- YPEL4 (yippee like 4)
- ZBTB34 (zinc finger and BTB domain containing 34)
- ZFYVE26 (zinc finger FYVE-type containing 26)
- ZNF154 (zinc finger protein 154)
- ZNF589 (zinc finger protein 589)
- ZZEF1 (zinc finger ZZ-type and EF-hand domain containing 1)
